ZNF117
Homo sapiens, miEAA, NPInter mature

microRNAs (21):
- hsa-miR-130a-3p
- hsa-miR-135b-3p
- hsa-miR-196b-3p
- hsa-miR-216a-3p
- hsa-miR-223-3p
- hsa-miR-23a-3p
- hsa-miR-23b-3p
- hsa-miR-3129-5p
- hsa-miR-3145-3p
- hsa-miR-3163
- hsa-miR-4458
- hsa-miR-4500
- hsa-miR-485-3p
- hsa-miR-515-3p
- hsa-miR-519e-3p
- hsa-miR-548k
- hsa-miR-548n
- hsa-miR-582-3p
- hsa-miR-590-3p
- hsa-miR-629-3p
- hsa-miR-6884-5p
